Organism: Mus musculus
Source: Mouse Genome Informatics, Mammalian Phenotype annotations of single-gene genotypes

Genes whose perturbation gives this phenotype (17):
- Rrm2b (ribonucleotide reductase M2 B (TP53 inducible)): Rrm2b<Gt(OST85254)Lex>/Rrm2b<Gt(OST85254)Lex> PMID:15723268
- Cldn17 (claudin 17): Cldn17<em#Prso>/Cldn17<em#Prso> PMID:35681477
- Inpp5e (inositol polyphosphate-5-phosphatase E): Inpp5e<tm1.2Ssch>/Inpp5e<tm1.2Ssch> PMID:19668215
- Lamc1 (laminin, gamma 1): Lamc1<tm1Umr>/Lamc1<tm1Umr> PMID:12015298
- Mks1 (MKS transition zone complex subunit 1): Mks1<hlb614>/Mks1<hlb614> PMID:21045211
- Mas1 (MAS1 proto-oncogene, G protein-coupled receptor): Mas1<tm1Bdr>/Mas1<tm1Bdr> PMID:19262461
- Nphp3 (nephronophthisis 3 (adolescent)): Nphp3<pcy>/Nphp3<pcy> PMID:1883968
- Golm1 (golgi membrane protein 1): Golm1<Gt(KST273)Byg>/Golm1<Gt(KST273)Byg> PMID:18830387
- Rasgrp1 (RAS guanyl releasing protein 1): Rasgrp1<lag>/Rasgrp1<lag> PMID:12932358
- Syk (spleen tyrosine kinase): Syk<tm2.1(ZAP70)Fkfr>/Syk<tm2.1(ZAP70)Fkfr> PMID:22728826
- Gne (glucosamine (UDP-N-acetyl)-2-epimerase/N-acetylmannosamine kinase): Gne<tm1Dar>/Gne<tm1Dar> PMID:17549255
- Col4a1 (collagen, type IV, alpha 1): Col4a1<tm1.1Ics>/Col4a1<tm1.1Ics> PMID:26260163
- Nphs2 (nephrosis 2, podocin): Nphs2<tm1Antc>/Nphs2<tm1Antc> PMID:14701729
- Cd151 (CD151 antigen): Cd151<tm1Nki>/Cd151<tm1Nki> PMID:17015618
- C1galt1 (core 1 synthase, glycoprotein-N-acetylgalactosamine 3-beta-galactosyltransferase, 1): C1galt1<ptl1>/C1galt1<ptl1> PMID:17062753
- Glis2 (GLIS family zinc finger 2): Glis2<tm1Amj>/Glis2<tm1Amj> PMID:18227149
- Col4a5 (collagen, type IV, alpha 5): Col4a5<em1Keha>/Y PMID:30582011

Further genes annotated to more specific terms (91):
Ace, Actn4, Adipoq, Ampd2, Aprt, Arfip2, Arhgap35, Arhgdia, Bbs10, Bcl2, Bdkrb2, Bicc1, Bmp7, Ccni, Ccr2, Cd2ap, Cd55, Clec2h, Clic5, Col17a1, Col18a1, Col4a3, Col4a4, Cpb2, Crim1,
Dcn, Ddr1, Fam20c, Fas, Fat1, Fbln1, Foxc2, Fras1, Gdnf, Glis3, Gprc5a, Grm1, Gstk1, Gt(ROSA)26Sor, Hprt1, Invs, Itga1, Itga3, Itsn2, Kcnma1, Kirrel1, Lama5, Lamb2, Lep, Lepr,
Lgr4, Lmx1b, Lrrc55, Mafb, Magi2, Mitf, Mpv17, Mxi1, Myh9, Myo1e, Myo9a, Naglu, Nos3, Notch2, Nphs1, Pdgfrb, Pdss2, Pex13, Pik3c2a, Pja2, Pkd2, Pkhd1, Podxl, Ppt1, Ptgis,
Ptpro, Ret, Rhpn1, Sctr, Sgpl1, Stox1, Tal1, Tcf21, Tnfaip2, Tns1, Umod, Uox, urehr1, Wt1, Wtip, Wwtr1

Phenotype: abnormal renal glomerular capsule morphology
any structural anomaly of the expanded beginning of a nephron that contains the glomerulus
Identifier: MP:0002828
Synonyms: abnormal Bowman's capsule; abnormal capsula glomeruli; abnormal malphighian capsule
Parent terms: is a abnormal renal corpuscle morphology
Child terms with annotated genes: dilated renal glomerular capsule (12); abnormal glomerular capsule visceral layer morphology (71); abnormal glomerular capsule parietal layer morphology (9); abnormal glomerular capsule space morphology (27)
